# PMC7505844-41467 2020 18513 MOESM12 ESM.xlsx-Supplementary Figure 8C-ZNF683 CD8 ZNF683

Organism: Homo sapiens
Source: Enrichr library Rummagene transcription factors
Set type: gene sets mined from supplementary tables of open-access papers
Resource: https://rummagene.com/

Genes (56):
- ACTB (actin beta)
- GZMH (granzyme H)
- ZNF683 (zinc finger protein 683)
- MAL (mal, T cell differentiation protein (MAL blood group))
- KLF6 (KLF transcription factor 6)
- CMC1 (C-X9-C motif containing 1)
- HOPX (HOP homeobox)
- JAML (junction adhesion molecule like)
- NCOR2 (nuclear receptor corepressor 2)
- CXCL13 (C-X-C motif chemokine ligand 13)
- CCR7 (C-C motif chemokine receptor 7)
- SH3BGRL3 (SH3 domain binding glutamate rich protein like 3)
- KLRG1 (killer cell lectin like receptor G1)
- CD63 (CD63 molecule)
- CLIC3 (CLIC family member 3)
- S100A6 (S100 calcium binding protein A6)
- GAPDH (glyceraldehyde-3-phosphate dehydrogenase)
- APOBEC3B (apolipoprotein B mRNA editing enzyme catalytic subunit 3B)
- CCL4 (C-C motif chemokine ligand 4)
- RBPJ (recombination signal binding protein for immunoglobulin kappa J region)
- CD8B (CD8 subunit beta)
- S100A4 (S100 calcium binding protein A4)
- TRAT1 (T cell receptor associated transmembrane adaptor 1)
- APOBEC3H (apolipoprotein B mRNA editing enzyme catalytic subunit 3H)
- CCL5 (C-C motif chemokine ligand 5)
- SELL (selectin L)
- KLRB1 (killer cell lectin like receptor B1)
- CCL4L2 (C-C motif chemokine ligand 4 like 2)
- CTSD (cathepsin D)
- PRF1 (perforin 1)
- CCL4L1 (C-C motif chemokine ligand 4 like 1)
- ALOX5AP (arachidonate 5-lipoxygenase activating protein)
- ITM2C (integral membrane protein 2C)
- ZYX (zyxin)
- CLIC1 (CLIC family member 1)
- CD2 (CD2 molecule)
- GZMA (granzyme A)
- CD8B2 (CD8B family member 2)
- APOBEC3F (apolipoprotein B mRNA editing enzyme catalytic subunit 3F)
- GPR25 (G protein-coupled receptor 25)
- GZMK (granzyme K)
- ITGA1 (integrin subunit alpha 1)
- SLF1 (SMC5/6 complex localization factor 1)
- LGALS1 (galectin 1)
- CXCR6 (C-X-C motif chemokine receptor 6)
- APOBEC3D (apolipoprotein B mRNA editing enzyme catalytic subunit 3D)
- JUN (Jun proto-oncogene, AP-1 transcription factor subunit)
- CD4 (CD4 molecule)
- CD8A (CD8 subunit alpha)
- KLRC4 (killer cell lectin like receptor C4)
- IL2RB (interleukin 2 receptor subunit beta)
- KLRC1 (killer cell lectin like receptor C1)
- APOBEC3G (apolipoprotein B mRNA editing enzyme catalytic subunit 3G)
- LSP1 (lymphocyte specific protein 1)
- GZMB (granzyme B)
- CD52 (CD52 molecule)

Study: PMC7505844
